microRNA set: GO0048754 branching morphogenesis of a tube
Species: Homo sapiens
Database: miEAA, miRWalk GO mature

microRNAs (105):
- hsa-let-7a-5p
- hsa-let-7b-5p
- hsa-let-7c-5p
- hsa-let-7d
- hsa-let-7d-5p
- hsa-let-7e-5p
- hsa-miR-1-3p
- hsa-miR-101-3p
- hsa-miR-103a-3p
- hsa-miR-106a-5p
- hsa-miR-106b-5p
- hsa-miR-107
- hsa-miR-122-5p
- hsa-miR-124-3p
- hsa-miR-125a-5p
- hsa-miR-125b-5p
- hsa-miR-126-3p
- hsa-miR-128-3p
- hsa-miR-1303
- hsa-miR-130a-3p
- hsa-miR-130b-3p
- hsa-miR-133a-3p
- hsa-miR-133b
- hsa-miR-134-5p
- hsa-miR-140-5p
- hsa-miR-145-5p
- hsa-miR-146a-5p
- hsa-miR-147a
- hsa-miR-148a-3p
- hsa-miR-150-5p
- hsa-miR-154-5p
- hsa-miR-155-5p
- hsa-miR-15a-5p
- hsa-miR-15b-5p
- hsa-miR-16-5p
- hsa-miR-17-5p
- hsa-miR-181a-5p
- hsa-miR-183-5p
- hsa-miR-18a-5p
- hsa-miR-192-5p
- hsa-miR-195-5p
- hsa-miR-197-3p
- hsa-miR-199a-3p
- hsa-miR-19a-3p
- hsa-miR-19b-1-5p
- hsa-miR-19b-3p
- hsa-miR-200b-3p
- hsa-miR-200c-3p
- hsa-miR-202-3p
- hsa-miR-205-5p
- hsa-miR-206
- hsa-miR-20a-5p
- hsa-miR-20b-5p
- hsa-miR-21-5p
- hsa-miR-215-5p
- hsa-miR-221-3p
- hsa-miR-222-3p
- hsa-miR-23b-3p
- hsa-miR-26b-5p
- hsa-miR-27a-3p
- hsa-miR-296-3p
- hsa-miR-29a-3p
- hsa-miR-29b-3p
- hsa-miR-29c-3p
- hsa-miR-302d-3p
- hsa-miR-30a-5p
- hsa-miR-31-5p
- hsa-miR-320a-3p
- hsa-miR-320b
- hsa-miR-324-5p
- hsa-miR-330-3p
- hsa-miR-335-5p
- hsa-miR-340-5p
- hsa-miR-34a-5p
- hsa-miR-34b-3p
- hsa-miR-34b-5p
- hsa-miR-34c-5p
- hsa-miR-361-5p
- hsa-miR-372-3p
- hsa-miR-373-3p
- hsa-miR-374a-5p
- hsa-miR-377-3p
- hsa-miR-378a-3p
- hsa-miR-383-5p
- hsa-miR-423-5p
- hsa-miR-424-5p
- hsa-miR-425-5p
- hsa-miR-449a
- hsa-miR-449b-5p
- hsa-miR-484
- hsa-miR-503-5p
- hsa-miR-504-5p
- hsa-miR-519a-3p
- hsa-miR-520g-3p
- hsa-miR-520h
- hsa-miR-562
- hsa-miR-615-3p
- hsa-miR-7-5p
- hsa-miR-744-5p
- hsa-miR-769-5p
- hsa-miR-877-3p
- hsa-miR-9-5p
- hsa-miR-92a-3p
- hsa-miR-93-5p
- hsa-miR-98-5p
